Set: Human rhinovirus A45 2C
Species: Homo sapiens
Database: Enrichr library Virus-Host PPI P-HIPSTer 2020
Set type: human proteins that interact, or are predicted to interact, with a virus or viral protein
Resource: http://phipster.org/

Genes (22):
YWHAZ, YWHAH, GRB2, YWHAE, TERF1, TERF2, RAD23B, UBC, YWHAG, CFTR, TAP2, VCP, FN1, ATM, STAT1, SFN, STAT3, UBD, YWHAB, YWHAQ, TK1, SRC
